Disease: cerebrooculofacioskeletal syndrome 2
Species: Caenorhabditis elegans
Database: Alliance of Genome Resources disease annotations
Description: A cerebrooculofacioskeletal syndrome that has material basis in compound heterozygous mutation in the DNA repair gene XPD (ERCC2) on chromosome 19q13.
Identifier: DOID:0080912
Synonyms: COFS2
Parent terms: is a cerebrooculofacioskeletal syndrome; is a arthrogryposis multiplex congenita; is a intellectual disability; is a cataract; is a Craniofacial Abnormalities
Evidence codes: IEA electronic annotation

Associated genes (1):
- xpd-1 (General transcription and DNA repair factor IIH helicase subunit XPD): implicated via orthology, IEA based on ERCC2 (Hsa)
